# serous cell of epithelium of trachea, trachea

Organism: Homo sapiens
Source: Human Reference Atlas ASCT+B tables
Organ: trachea

Gene markers (9):
LPO, PRR4, FXYD3, EPCAM, ELF3, LYZ, LTF, CDH1, TSPAN1

Protein markers (3):
LYZ LTF CDH1

Located in: submucosal gland acini
